Structure: transmedullary neuron Tm27
Species: Drosophila melanogaster
Database: Alliance of Genome Resources curated wild-type expression
Description: Transmedullary neuron that terminates in lobula layer 4. It also has arborizations in medulla layers M1, M4, M5, M8, M9 and M10 (Hasegawa et al., 2011).
Identifier: FBbt:00003815
Synonyms: Tm27
Parent terms: is a transmedullary neuron

Genes expressed here (2):
- Bicra (BRD4 interacting chromatin remodeling complex associated protein): (adult stage, in situ reporter) PMID:21303851
- vvl (ventral veins lacking): (adult stage, in situ reporter) PMID:21303851; (larval stage, immunohistochemistry) PMID:23783517
